# Arhgap32

Organism: Rattus norvegicus
Source: miEAA, miRTarBase mature

microRNAs (2):
- rno-miR-1-3p
- rno-miR-132-3p
